Gene set: IFNGR2
Species: Homo sapiens
Database: Harmonizome dataset Pathway Commons Protein-Protein Interactions
Description: interferon gamma receptor 2 (interferon gamma transducer 1). This gene (IFNGR2) encodes the non-ligand-binding beta chain of the gamma interferon receptor. Human interferon-gamma receptor is a heterodimer of IFNGR1 and IFNGR2. Defects in IFNGR2 are a cause of mendelian susceptibility to mycobacterial disease (MSMD), also known as familial disseminated atypical mycobacterial infection. MSMD is a genetically heterogeneous disease with autosomal recessive, autosomal dominant or X-linked inheritance. [provided by RefSeq, Jul 2008] (NCBI Entrez Gene Database, 3460)
Link: http://www.ncbi.nlm.nih.gov/gene/3460
Set type: interacting protein
Association: protein-protein associations from low-throughput or high-throughput protein-protein interaction data
Measurement: association by data aggregation

Genes (30):
- IFNGR1 (interferon gamma receptor 1)
- MAPK11 (mitogen-activated protein kinase 11)
- MAPK10 (mitogen-activated protein kinase 10)
- MAPK12 (mitogen-activated protein kinase 12)
- NR3C1 (nuclear receptor subfamily 3 group C member 1)
- PTPN1 (protein tyrosine phosphatase non-receptor type 1)
- CAMK2D (calcium/calmodulin dependent protein kinase II delta)
- IFNG (interferon gamma)
- STAT1 (signal transducer and activator of transcription 1)
- MAPK13 (mitogen-activated protein kinase 13)
- MAPK8 (mitogen-activated protein kinase 8)
- MAPK3 (mitogen-activated protein kinase 3)
- ANXA5 (annexin A5)
- RPL37A (ribosomal protein L37a)
- MAPK1 (mitogen-activated protein kinase 1)
- JAK1 (Janus kinase 1)
- SOCS1 (suppressor of cytokine signaling 1)
- MAPK14 (mitogen-activated protein kinase 14)
- MAPK15 (mitogen-activated protein kinase 15)
- SOCS3 (suppressor of cytokine signaling 3)
- MAPK9 (mitogen-activated protein kinase 9)
- PTPN11 (protein tyrosine phosphatase non-receptor type 11)
- CAMK2G (calcium/calmodulin dependent protein kinase II gamma)
- DNAJA3 (DnaJ heat shock protein family (Hsp40) member A3)
- PTPN6 (protein tyrosine phosphatase non-receptor type 6)
- PRKCD (protein kinase C delta)
- ELAVL1 (ELAV like RNA binding protein 1)
- CAMK2A (calcium/calmodulin dependent protein kinase II alpha)
- CAMK2B (calcium/calmodulin dependent protein kinase II beta)
- JAK2 (Janus kinase 2)
